Organism: Homo sapiens
Source: ChEA3, Enrichr query co-occurrence library
Content: the 300 genes that most often appear with the factor in gene lists submitted for enrichment analysis

Co-occurring genes (299):
EGR1, BHLHE40, MYC, NCOA3, FOS, LRIG1, CDKN1A, POLR1B, JUN, CCND1, AURKB, PXDN, RRM2, CEBPB, HOOK2, DUSP12, DDIT4, KLF4, PDPK1, SLC25A21, GATD3, CTDSP2, TRAF3, PRNP, MRPS7,
MAT2A, ETS1, KLF6, PTP4A3, ATF3, PITRM1, HSPA8, BCL6, EPRS1, TFRC, DUSP6, POLR2D, HHAT, POLR1G, IER3, SGK1, SERPINB8, ID2, CELSR1, GADD45B, MLF2, E2F1, ETS2, VEGFA, JUNB,
DDR2, SLC38A2, HIF1A, STAT1, EZH2, GDF15, GNPDA1, HSPH1, BIRC5, FANCA, XBP1P1, SLC7A5, SMAD3, PHLDA1, CCNA2, PCDHB16, PSAT1, CCN2, ID3, RXRA, GADD45G, TFDP1, EFNA2, PKN1, NR4A1,
HSPD1, THBS1, CITED2, MEF2C, E2F3, IRS2, SP1, HMGA1, CCNG1, CHEK2, MAX, TRIB1, SLC2A1, DNPEP, MYB, PLK2, PPARG, AMD1, FLNB, STAT3, IVNS1ABP, PIGU, CBFB, ZFHX3, KPNA2,
ZFP36L1, HOOK1, FOXO3, EPAS1, ITM2C, MRPS12, HMOX1, JUND, BRCA1, FEM1C, NR3C1, GADD45A, IRF1, CDC6, CTPS1, GTPBP4, CEBPD, CDC25A, PMAIP1, E2F2, DDIT3, RHOB, DUSP5, CDC20, OSER1,
BTG2, CCN1, POPDC1, IGFBP3, IFRD1, KLF9, MAD2L1, EGR2, SREBF1, DDX21, AHR, SLC20A1, TOP2A, MCM6, RND3, FKBP4, LDHA, TXNIP, DLEC1, NFIL3, SOX9, SOX4, EGR3, NR5A1, HSP90AA1,
ID1, AURKA, RAN, TSC22D3, CDK1, PIK3R1, APP, FHL2, PRDM1, BTG1, HBP1, FZD9, CCND2, KLF5, CDCA7, CISD2, SRSF1, FADS1, SRF, TGIF1, LPIN1, GTF2I, FOXM1, ESR1, DPYSL2,
MSH6, MCM3, ERRFI1, KLF10, MAFF, NFE2L2, SRSF7, NFIA, TPM1, CAV1, CKS2, ANK1, PGF, CCNB1, ATF4, TCF12, SYNCRIP, TUBB6, SMAD7, LAMC1, VIM, NFKB1, CXCL12, HDAC2, NFIB,
FOSL2, BMAL1, MXI1, PRKCSH, FABP5P1, H2AZ1, ACTB, PKM, MMD, MCM4, NR2F2, NRIP1, UHRF1, ETV5, COLEC11, PARP1, FOXO1, ENO1, HSPB1, MCM7, TXNRD1, GRB10, EDN1, HMGB2, SP3,
SMIM29, RARA, MAFB, ECT2, SRMS, MTHFD2, ANLN, ITGA6, ADM, MKNK2, TIMP3, TMPO, AGO2, FKBP5, CHD6, CEBPA, RUNX1, PRSS23, GCLC, NFKBIA, CDK6, ARID5B, SOAT2, TINAGL1, TRIB2,
BCL2, RGS2, GCLM, CCNE2, LAPTM4B, DUSP10, CENPA, CD9, E2F8, AHNAK, PFKFB3, MCL1, YBX1, BAG3, TCF7L2, FOSL1, NAP1L1, HNRNPU, HSPA5, LMNA, VSIG2, UBC, NAV2, FASN, YWHAZ,
SLC3A2, TSC22D1, TIPARP, PLPP3, ANXA2, SOCS2, UCK2, YBX3, EPHA2, IGFBP4, JAG1, USP1, SRSF2, H1-2, ZFP36, DUSP4, NUAK1, E2F7, NAMPT, TNFRSF12A, MELTF, MEIS1, FEN1, PTP4A1

Transcription factor: E2F6 (E2F transcription factor 6)
